Organism: Mus musculus
Source: Alliance of Genome Resources disease annotations
Evidence codes: IEA electronic annotation; TAS traceable author statement

Associated genes (7):
- Itgb4 (integrin beta 4): implicated via orthology, IEA based on ITGB4 (Hsa)
- Itga6 (integrin alpha 6): implicated via orthology, IEA based on ITGA6 (Hsa)
- Lama3 (laminin, alpha 3): implicated via orthology, IEA based on LAMA3 (Hsa) | implicated, TAS (Lama3<tm1Arte>) PMID:27729280
- Itga3 (integrin alpha 3): implicated via orthology, IEA based on ITGA3 (Hsa)
- Col17a1 (collagen, type XVII, alpha 1): implicated, TAS (Col17a1<em8Dcr>) PMID:37796769 | implicated via orthology, IEA based on COL17A1 (Hsa)
- Lamb3 (laminin, beta 3): implicated via orthology, IEA based on LAMB3 (Hsa)
- Lamc2 (laminin, gamma 2): implicated via orthology, IEA based on LAMC2 (Hsa)

Disease: junctional epidermolysis bullosa
An epidermolysis bullosa that is characterized by recurrent blistering located in the lamina lucida of the basement membrane secondary to minor trauma, which can cause limited wounds, dehydration, electrolyte abnormalities, severe infection, among other issues, and has material basis in mutation in genes related to laminin 332, which strengthens the skin.
Identifier: DOID:3209
Synonyms: congenital junctional epidermolysis bullosa; epidermolysis bullosa junctionalis; epidermolysis bullosa progressiva; Herlitz's disease; Herlitz disease
Parent terms: is a epidermolysis bullosa
Child terms with annotated genes: junctional epidermolysis bullosa with pyloric atresia (2); junctional epidermolysis bullosa Herlitz type (3); junctional epidermolysis bullosa non-Herlitz type (5)
